Immunoglobulin V-set domain
Homo sapiens, Enrichr library InterPro Domains 2019

Set type: genes whose proteins contain a domain or belong to a family
Resource: https://www.ebi.ac.uk/interpro/

Genes (402):
ACAN, ALCAM, BCAM, BCAN, BTN1A1, BTN2A1, BTN2A2, BTN2A3P, BTN3A1, BTN3A2, BTN3A3, BTNL10P, BTNL2, BTNL3, BTNL8, BTNL9, CADM1, CADM2, CADM3, CADM4, CD101, CD2, CD200, CD226, CD274,
CD276, CD28, CD300A, CD300C, CD300E, CD300H, CD300LB, CD300LD, CD300LF, CD300LG, CD33, CD4, CD48, CD7, CD79B, CD80, CD83, CD86, CD8A, CD8B, CD8B2, CEACAM1, CEACAM19, CEACAM21, CEACAM3,
CEACAM4, CEACAM5, CEACAM6, CEACAM7, CEACAM8, CLMP, CRTAM, CTLA4, CXADR, DSCAM, DSCAML1, ERMAP, ESAM, F11R, FAM187A, FCAMR, FCMR, FLT1, GPA33, HAPLN1, HAPLN2, HAPLN3, HAPLN4, HAVCR1, HAVCR2,
HEPACAM, HHLA2, HMCN1, HMCN2, HSPG2, ICOS, ICOSLG, IGHV1-18, IGHV1-2, IGHV1-24, IGHV1-3, IGHV1-45, IGHV1-46, IGHV1-58, IGHV1-69, IGHV1-69-2, IGHV1-69D, IGHV1-8, IGHV2-26, IGHV2-5, IGHV2-70, IGHV2-70D, IGHV3-11, IGHV3-13, IGHV3-15,
IGHV3-20, IGHV3-21, IGHV3-23, IGHV3-30, IGHV3-30-3, IGHV3-30-5, IGHV3-33, IGHV3-43, IGHV3-43D, IGHV3-48, IGHV3-49, IGHV3-53, IGHV3-64, IGHV3-64D, IGHV3-66, IGHV3-7, IGHV3-72, IGHV3-73, IGHV3-74, IGHV3-9, IGHV4-28, IGHV4-30-2, IGHV4-30-4, IGHV4-31, IGHV4-34,
IGHV4-38-2, IGHV4-39, IGHV4-4, IGHV4-59, IGHV4-61, IGHV5-10-1, IGHV5-51, IGHV6-1, IGHV7-4-1, IGKV1-12, IGKV1-13, IGKV1-16, IGKV1-17, IGKV1-27, IGKV1-33, IGKV1-39, IGKV1-5, IGKV1-6, IGKV1-8, IGKV1-9, IGKV1D-12, IGKV1D-13, IGKV1D-16, IGKV1D-17, IGKV1D-33,
IGKV1D-39, IGKV1D-43, IGKV1D-8, IGKV2-24, IGKV2-28, IGKV2-29, IGKV2-30, IGKV2-40, IGKV2D-26, IGKV2D-28, IGKV2D-29, IGKV2D-30, IGKV2D-40, IGKV3-11, IGKV3-15, IGKV3-20, IGKV3D-11, IGKV3D-15, IGKV3D-20, IGKV3D-7, IGKV4-1, IGKV5-2, IGKV6-21, IGKV6D-21, IGLV1-36,
IGLV1-40, IGLV1-44, IGLV1-47, IGLV1-51, IGLV10-54, IGLV2-11, IGLV2-14, IGLV2-18, IGLV2-23, IGLV2-8, IGLV3-1, IGLV3-10, IGLV3-12, IGLV3-16, IGLV3-19, IGLV3-21, IGLV3-22, IGLV3-25, IGLV3-27, IGLV3-9, IGLV4-3, IGLV4-60, IGLV4-69, IGLV5-37, IGLV5-39,
IGLV5-45, IGLV5-52, IGLV6-57, IGLV7-43, IGLV7-46, IGLV8-61, IGLV9-49, IGSF10, IGSF11, IGSF21, IGSF3, IGSF6, IGSF8, IGSF9B, JAM2, JAM3, JAML, LRRC4C, LY6G6F, MCAM, MOG, MPZ, MPZL1, MPZL2, MPZL3,
MXRA8, NCAM2, NCAN, NCR2, NCR3, NECTIN1, NECTIN2, NECTIN3, NECTIN4, NPHS1, OBSCN, PAPLN, PDCD1, PIGR, PILRA, PILRB, PSG1, PSG11, PSG2, PSG3, PSG4, PSG5, PSG6, PSG7, PSG8,
PSG9, PTGFRN, PVR, ROBO1, ROBO2, SCN1B, SCN2B, SCN3B, SCN4B, SIGLEC1, SIGLEC10, SIGLEC11, SIGLEC12, SIGLEC14, SIGLEC15, SIGLEC16, SIGLEC5, SIGLEC6, SIGLEC7, SIGLEC8, SIGLEC9, SIRPA, SIRPB1, SIRPB2, SIRPD,
SIRPG, SLAMF6, SLAMF7, TAPBPL, THY1, TIGIT, TIMD4, TMIGD2, TRAV1-1, TRAV1-2, TRAV10, TRAV12-1, TRAV12-2, TRAV12-3, TRAV13-1, TRAV13-2, TRAV14DV4, TRAV16, TRAV17, TRAV18, TRAV19, TRAV2, TRAV20, TRAV21, TRAV22,
TRAV23DV6, TRAV24, TRAV25, TRAV26-1, TRAV26-2, TRAV27, TRAV29DV5, TRAV3, TRAV30, TRAV34, TRAV35, TRAV36DV7, TRAV38-1, TRAV38-2DV8, TRAV39, TRAV4, TRAV40, TRAV41, TRAV5, TRAV6, TRAV7, TRAV8-1, TRAV8-2, TRAV8-3, TRAV8-4,
TRAV8-6, TRAV9-1, TRAV9-2, TRBV10-1, TRBV10-2, TRBV10-3, TRBV11-1, TRBV11-2, TRBV11-3, TRBV12-3, TRBV12-4, TRBV12-5, TRBV13, TRBV14, TRBV16, TRBV18, TRBV19, TRBV2, TRBV20-1, TRBV24-1, TRBV25-1, TRBV27, TRBV28, TRBV29-1, TRBV3-1,
TRBV30, TRBV4-1, TRBV4-2, TRBV4-3, TRBV5-1, TRBV5-4, TRBV5-5, TRBV5-6, TRBV5-8, TRBV6-1, TRBV6-2, TRBV6-3, TRBV6-4, TRBV6-5, TRBV6-6, TRBV6-8, TRBV6-9, TRBV7-2, TRBV7-4, TRBV7-6, TRBV7-7, TRBV7-8, TRBV7-9, TRBV9, TRDV1,
TRDV2, TRDV3, TREM1, TREM2, TREML4, TRGV2, TRGV3, TRGV4, TRGV5, TRGV8, TRGV9, TTN, VCAM1, VCAN, VPREB1, VPREB3, VSIG1, VSIG10, VSIG2, VSIG4, VSIG8, VSIR, VSTM2A, VSTM2B, VSTM2L,
VSTM4, VTCN1
